Split hand foot malformation
Homo sapiens, Enrichr library Rare Diseases GeneRIF ARCHS4 Predictions

Set type: genes associated with a disease
Resource: https://www.ncbi.nlm.nih.gov/gene/about-generif

Genes (200):
ACTN1, ACTN4, ADAMTS7, ADGRA2, ADGRF4, AFF4, AJUBA, AMOTL1, ANKRD52, AP2B1, AP3D1, APP, ARHGAP35, ARHGEF17, ATN1, ATP2A2, B4GALT2, BCAR1, BCL9L, BNC1, C22orf23, CARM1, CD276, CDC42BPB, CDC42EP1,
CDH3, CDK16, CEP170B, CHPF, CIC, CLCA2, CNOT12, COL16A1, COL17A1, COL7A1, CSNK1E, CTIF, CTNND1, DAB2IP, DAG1, DAPK3, DBN1, DDR1, DKK3, DSC3, DSG3, DSP, DVL3, EHD2, EIF4G1,
EPHB4, ERF, EVC, EXT2, FAM168B, FAT2, FBLIM1, FBXL19, FERMT1, FGFBP1, FKBP10, FLNB, FSCN1, GANAB, GIPC1, GJB2, GJB3, GJB5, GNB1, GPC1, GPR107, GPR87, GTF3C1, HAS3, HDLBP,
HNRNPUL1, HOXD10, HR, IFFO2, IGSF3, IRS1, JAG2, JUP, KDELR1, KHSRP, KIF1C, KIRREL1, KLC2, KRT14, KRT15, KRT17, KRT5, KRT6A, KRT6B, KRT75, LAD1, LAMA3, LAMB1, LAMB2, LAMB3,
LAMC1, LAMC2, LIMA1, LLGL1, LMNB2, LRRC8A, LZTS2, MAP4, MAPKBP1, MARVELD1, MEGF8, MFGE8, MICALL1, MINK1, MLLT1, MPRIP, MRC2, MTA1, MYO1B, MYO1C, NACC1, NCOR2, NDST1, NECTIN1, NEO1,
NFATC4, NFE2L1, NLGN2, NOTCH3, NT5DC2, NXN, PARVA, PERP, PHLDA3, PIK3R2, PIP5K1C, PKP1, PLEKHG5, PLXNA1, PLXNB2, PNLIPRP3, POLR2A, PRNP, PRR12, PRRC2A, PRRC2B, PTHLH, PTK7, PTMS, PTPN23,
PTPRF, PTPRK, PXDN, RAB11FIP5, RAI1, RANGAP1, RARG, SACK1G, SAMD4B, SCAF1, SCARF2, SDC1, SEC61A1, SELENON, SEMA3F, SERINC2, SERPINB5, SERPINH1, SFN, SH2D5, SH3BP4, SH3PXD2A, SH3PXD2B, SHC1, SIN3B,
SKI, SLC12A4, SLC9A1, SMTN, SNX33, SORBS3, SPINDOC, SREBF2, STRN4, TAOK2, TCF20, TEAD2, TIMP2, TMEM184B, TMEM63B, TNPO2, TNS4, TRIM29, TSPAN9, UBA1, UNC5B, VASN, WIZ, YAP1, ZC3H7B
